sarcoplasmic reticulum
Rattus norvegicus, Gene Ontology annotations

A fine reticular network of membrane-limited elements that pervades the sarcoplasm of a muscle cell; continuous over large portions of the cell and with the nuclear envelope; that part of the endoplasmic reticulum specialized for calcium release, uptake and storage.

Identifier: GO:0016529
Parent terms: is a endoplasmic reticulum; part of sarcoplasm
Child terms with annotated genes: longitudinal sarcoplasmic reticulum (2); terminal cisterna (4); sarcoplasmic reticulum membrane (39); sarcoplasmic reticulum lumen (8)
Aspect: cellular component
Evidence codes: EXP inferred from experiment; IBA biological aspect of ancestor; IDA direct assay; IEA electronic annotation; ISO sequence orthology; ISS sequence or structural similarity; TAS traceable author statement

Genes annotated directly (43):
- AABR07005775.1: located in, IEA
- Agl (amylo-alpha-1,6-glucosidase and 4-alpha-glucanotransferase): located in, IDA PMID:15180797
- Akap6 (A-kinase anchoring protein 6): is active in, IBA | located in, IDA PMID:7721854; IEA; ISO
- Akap7 (A-kinase anchoring protein 7): located in, IDA PMID:17901878
- Akt2 (AKT serine/threonine kinase 2): located in, IDA PMID:29676955
- Ank1 (ankyrin 1): located in, IDA PMID:12631729; IDA PMID:9024692; IEA
- Ank3 (ankyrin 3): located in, IDA PMID:9664041
- Atp2a1 (ATPase sarcoplasmic/endoplasmic reticulum Ca2+ transporting 1): located in, TAS PMID:12222829; IDA PMID:12409282; IDA PMID:8447366; ISS; 2 more
- Atp2a2 (ATPase sarcoplasmic/endoplasmic reticulum Ca2+ transporting 2): located in, TAS PMID:11595740; IDA PMID:12409282; IDA PMID:17901878; IDA PMID:8447366; 2 more
- Ca4 (carbonic anhydrase 4): located in, IDA PMID:8911968
- Calr (calreticulin): located in, IDA PMID:8600158
- Casq2 (calsequestrin 2): located in, IDA PMID:17569730; IEA; ISO
- Cmya5 (cardiomyopathy associated 5): located in, IEA
- Col6a1 (collagen type VI alpha 1 chain): is active in, IEA; ISO
- Fkbp1a (FKBP prolyl isomerase 1A): located in, ISS
- Gstm7 (glutathione S-transferase, mu 7): located in, IEA
- H6pd (hexose-6-phosphate dehydrogenase (glucose 1-dehydrogenase)): is active in, IEA; ISO
- Hax1 (HCLS1 associated protein X-1): is active in, IBA | located in, EXP PMID:19913549; IEA; ISO | part of, IDA PMID:19920172; IEA
- Hk2 (hexokinase 2): located in, IDA PMID:29676955
- Hrc (histidine rich calcium binding protein): is active in, ISO
- Itpr1 (inositol 1,4,5-trisphosphate receptor, type 1): is active in, IBA | located in, IDA PMID:16014380; IEA; ISO
- Itpr2 (inositol 1,4,5-trisphosphate receptor, type 2): is active in, IBA | located in, IDA PMID:16014380; IEA; ISO
- Itpr3 (inositol 1,4,5-trisphosphate receptor, type 3): is active in, IBA
- Jph1 (junctophilin 1): is active in, IBA | located in, IEA; ISO
- Jph2 (junctophilin 2): is active in, IBA | located in, IEA; ISO
- Jsrp1 (junctional sarcoplasmic reticulum protein 1): is active in, IBA | located in, ISO
- Nol3 (nucleolar protein 3): located in, IDA PMID:23382383; IEA
- Nox4 (NADPH oxidase 4): located in, IDA PMID:21896730
- Oprk1 (opioid receptor, kappa 1): located in, IDA PMID:26365878
- Oprm1 (opioid receptor, mu 1): located in, IDA PMID:26686371
- P3h2 (prolyl 3-hydroxylase 2): located in, ISS; IEA
- Pln (phospholamban): is active in, IBA | located in, IDA PMID:12403631; IDA PMID:17901878; IEA; ISO
- Pygm (glycogen phosphorylase, muscle associated): located in, IDA PMID:11692172; IDA PMID:12967914
- Ryr1 (ryanodine receptor 1): located in, IDA PMID:19230144; IDA PMID:21896730; ISO
- Ryr2 (ryanodine receptor 2): located in, IDA (part of fetal cardiomyocyte; part of cardiac ventricle) PMID:11590243; IDA PMID:21807619; IEA; ISO
- S100a1 (S100 calcium binding protein A1): is active in, IBA | located in, ISS; IEA; ISO
- S100a7l2 (S100 calcium binding protein A7 like 2): is active in, IBA
- S100vp (S100 calcium-binding protein, ventral prostate): is active in, IBA
- Slc2a4 (solute carrier family 2 member 4): located in, IDA PMID:29676955
- Slc30a7 (solute carrier family 30 member 7): located in, EXP PMID:28232492; IEA
- Sln (sarcolipin): located in, ISS; ISO
- Trdn (triadin): located in, IDA PMID:21811790; IEA; ISO
- Trpv1 (transient receptor potential cation channel, subfamily V, member 1): located in, IDA PMID:15907794

Genes annotated directly: located in, IEA; ISO (5):
Fkbp1b, Pomt1, Rasd1, Syne2, Thbs1

Genes annotated directly: located in, ISO (13):
Xdh Cacna2d1 Cacnb1 Tmem38a Zfas1 Atp2a3 Ccdc78 Cacna1s Gstm2 Sar1a Sgcd Camk2d Nos1

Genes annotated directly: located in, ISS; IEA; ISO (4):
Casq1, Mtmr12, Stim1, Thbs4

Shown not to apply (1):
- Fabp3 (fatty acid binding protein 3): located in, IDA PMID:2032944

Further genes annotated to more specific terms (20):
Asph, Bbs5, Calr4, Calu, Camk2b, Camk2g, Cherp, Dhrs7c, Dmpk, Hsp90b1, Klhl41, Manf, Mrln, Nos1ap, Reep5, Rtn2, Ryr3, Srl, Tmem109, Tmem38b
